Organism: Caenorhabditis elegans
Source: WormBase anatomy annotations

Genes expressed here (1):
- lin-12 (lin-12/Notch intracellular domain): WBPaper00002277

Structure: gon_herm_dish_A
Anterior epithelial sheaths of distal arms, no muscle fibers, herm gonad
Identifier: WBbt:0004505
Parent terms: is a gon herm dish A
